inositol phosphate biosynthetic process (GO:0032958)
Drosophila melanogaster, FlyEnrichr library GO Biological Process GeneRIF

Set type: genes linked to the term through PubMed papers that mention both

Genes (14):
IP3K1 stmA SelG Orai Aps mir-14 Ipk1 l(2)gl Itpr Pi3K92E Ipk2 192347 norpA IP3K2
